Gene set: SMAD4
Species: Homo sapiens
Database: Harmonizome dataset Hub Proteins Protein-Protein Interactions
Description: SMAD family member 4. This gene encodes a member of the Smad family of signal transduction proteins. Smad proteins are phosphorylated and activated by transmembrane serine-threonine receptor kinases in response to TGF-beta signaling. The product of this gene forms homomeric complexes and heteromeric complexes with other activated Smad proteins, which then accumulate in the nucleus and regulate the transcription of target genes. This protein binds to DNA and recognizes an 8-bp palindromic sequence (GTCTAGAC) called the Smad-binding element (SBE). The Smad proteins are subject to complex regulation by post-translational modifications. Mutations or deletions in this gene have been shown to result in pancreatic cancer, juvenile polyposis syndrome, and hereditary hemorrhagic telangiectasia syndrome. [provided by RefSeq, Oct 2009] (NCBI Entrez Gene Database, 4089)
Link: http://www.ncbi.nlm.nih.gov/gene/4089
Set type: hub protein
Association: protein-hub protein associations from aggregated protein-protein interaction data
Measurement: association by data aggregation

Genes (210):
SKP2, RHOJ, MYOD1, PBK, JUN, PSG2, FHL3, RMND5B, MELK, JUND, RBL1, FHL2, TGFBR1, CD59, SMAD5, UBE2L3, FHL1, KPNB1, FOXO4, RIPK2, GLI3, ARHGEF7, SNW1, ZNF423, TFE3,
SMURF1, MAPK13, UHRF2, SMAD4, HDAC1, EEF1A1, RPL28, STK11IP, ATF2, SNIP1, CEBPD, FBXO30, XPO5, SPTBN1, SNRNP70, PRPF40A, HDGF, HPPD, COPS5, ZMYM2, NAT8, CNKSR1, FSTL3, ESR2, NRAS,
GPNMB, CTCF, CTNNB1, TGFBRAP1, NF1, MEX3B, YY1, ARFRP1, ZFYVE16, MED15, PRKAR2A, MAP2K3, DVL1, HNF4A, TCF7L1, FN1, SKOR2, STRADA, RHOG, PIAS2, ARL5B, RNF14, UBC, ILKAP, TOB1,
TRIM33, RAB38, RAB13, TCF7L2, SMAD1, RHOD, TRAP1, MAPK3, PARD3B, CAMK2D, NEK6, FBXO34, SP1, FOXH1, RRAS2, STK35, SKI, TM9SF2, DCP1A, HOXA9, ITK, PLK4, TRIM35, STUB1, SMAD7,
DCP1B, MECOM, ITGB7, BTRC, IRF7, HDLBP, EID2, RAB3B, SKIL, PSG9, EIF2AK4, UBA52, PRKAR1B, MAX, TDG, ITGB3, NOTCH4, SQSTM1, SMAD6, CHEK1, SASH3, PAK1, LEF1, RAC2, ACVR1B,
PAPPA2, ZNF8, UBE2I, RASD2, ATF7IP, PLK2, CDK2, CEBPA, MEF2A, OCLN, CREBBP, MAPK1, MAPK8, UBB, FOXO1, SUMO1, RHEBL1, EFEMP1, PIAS1, CAMK2G, NELFCD, TTK, ARHGEF11, CITED1, GSK3B,
RALA, DAXX, MAP3K7, NUAK2, SMAD2, CSH1, SMAD3, ZNF521, ZFYVE9, CEBPB, PIAS4, PIAS3, DACH1, TSSK3, RAB2B, USB1, ESR1, FBLN1, RAB25, FOXG1, DLX1, RFX1, ZBED5, PARD3, JUNB,
IRF3, RNF138, STAT1, USP9X, ECSIT, PSMD11, STK11, APBB2, AP2B1, NUP214, TGFBR2, GATA2, EWSR1, AR, ERBIN, WWP1, HMG20A, FOXO3, EP300, NLK, RASL12, TCTA, AKT1, RSPH14, BRCA1,
DNAJB2, MDM4, RPS27A, TCF7, KLF5, UHMK1, UBE2Z, HOXC8, SMAD9, RAB34
